Organism: Mus musculus
Source: Gene Ontology annotations
Aspect: biological process
Evidence codes: IMP mutant phenotype

Genes annotated directly (1):
- Ihh (Indian hedgehog): acts upstream of or within, IMP PMID:17881493

GO term: vitelline membrane formation
Construction of the vitelline membrane portion of the egg shell, a rigid structure required to maintain the shape of the egg.
Identifier: GO:0030704
Parent terms: is a developmental process involved in reproduction; is a cellular component assembly involved in morphogenesis; is a egg coat formation; is a extracellular matrix assembly
